Organism: Homo sapiens
Source: MSigDB 2026.2.Hs, GO biological process

Members (36):
- PRRT2 (proline rich transmembrane protein 2)
- SYP (synaptophysin)
- SYNGR4 (synaptogyrin 4)
- SNAP25 (synaptosome associated protein 25)
- SNAP29 (synaptosome associated protein 29)
- CPLX1 (complexin 1)
- SYT7 (synaptotagmin 7)
- SYNGR1 (synaptogyrin 1)
- CPLX4 (complexin 4)
- STXBP1 (syntaxin binding protein 1)
- SYNGR3 (synaptogyrin 3)
- SYT2 (synaptotagmin 2)
- SYT13 (synaptotagmin 13)
- SYT4 (synaptotagmin 4)
- SYT8 (synaptotagmin 8)
- SYT1 (synaptotagmin 1)
- RPH3A (rabphilin 3A)
- DOC2A (double C2 domain alpha)
- STX2 (syntaxin 2)
- STX11 (syntaxin 11)
- SYT11 (synaptotagmin 11)
- CPLX3 (complexin 3)
- SNAP47 (synaptosome associated protein 47)
- SYNGR2 (synaptogyrin 2)
- STX19 (syntaxin 19)
- RIMBP2 (RIMS binding protein 2)
- AP3D1 (adaptor related protein complex 3 subunit delta 1)
- RPH3AL (rabphilin 3A like (without C2 domains))
- DOC2B (double C2 domain beta)
- SYT9 (synaptotagmin 9)
- TOR1A (torsin family 1 member A)
- STX1B (syntaxin 1B)
- CPLX2 (complexin 2)
- SYT5 (synaptotagmin 5)
- RAB3A (RAB3A, member RAS oncogene family)
- SNAP23 (synaptosome associated protein 23)

Set: GOBP_SYNAPTIC_VESICLE_MEMBRANE_ORGANIZATION
synaptic vesicle membrane organization
Exact source: GO:0048499
